Organism: Homo sapiens
Source: Gene Ontology annotations
Aspect: cellular component
Evidence codes: IEA electronic annotation; TAS traceable author statement

Genes annotated directly (3):
- LAMA3 (laminin subunit alpha 3): part of, TAS PMID:21421915; IEA
- LAMB3 (laminin subunit beta 3): part of, TAS PMID:21421915; IEA
- LAMC2 (laminin subunit gamma 2): part of, TAS PMID:21421915; IEA

GO term: laminin-332 trimer
A laminin complex composed of alpha3, beta3 and gamma2 polypeptide chains.
Identifier: GO:0005610
Synonyms: laminin-3A32 complex; laminin-5A complex
Parent terms: is a laminin trimer
